regulation of endothelial cell chemotaxis to fibroblast growth factor
Homo sapiens, miEAA, miRPathDB GO Biological process mature

microRNAs (1):
- hsa-miR-503-5p
